Gene list: PMC4557935-pone.0137461.s002.xlsx-Targets Of Down-Regulated miRNA-Unnamed 7
Species: Homo sapiens
Database: Enrichr library Rummagene signatures
Study: PMC4557935
Set type: gene sets mined from supplementary tables of open-access papers
Resource: https://rummagene.com/

Labelled down (40):
AKAP12, ANXA2, ANXA2P2, ANXA4, ARCN1, ARF3, AZIN1, CALM1, CDC42SE1, CDK9, CITED2, CLTC, DDX5, ETS1, FN1, GDI1, H3-3A, H3-5, HNRNPU, HSPD1, JUND, KLF4, MATR3, NINJ1, PGRMC1,
PICALM, PLD1, PPIB, PTMA, RAP1B, RAP1BL, SDCBP, SERP1, SOD1, TAGLN2, TPM3, TWF1, YIPF5, YWHAB, YWHAZ
